Olopatadine H1-Antihistamine Action
Mus musculus, SMPDB, Enrichment Map gene sets

Identifier: SMP0060740
Note: members projected from human orthologs

Genes (8):
Gnaq, Gnb1, Gng2, Hrh1, Itpr1, Nfkb1, Plcb1, Prkcb
